Set: atpaf2
Species: Homo sapiens
Database: Harmonizome dataset GeneRIF Biological Term Annotations
Description: ATP synthase mitochondrial F1 complex assembly factor 2. This gene encodes an assembly factor for the F(1) component of the mitochondrial ATP synthase. This protein binds specifically to the F1 alpha subunit and is thought to prevent this subunit from forming nonproductive homooligomers during enzyme assembly. This gene is located within the Smith-Magenis syndrome region on chromosome 17. An alternatively spliced transcript variant has been described, but its biological validity has not been determined. [provided by RefSeq, Jul 2008] (NCBI Entrez Gene Database, 91647)
Set type: biological term
Association: gene-biological term associations from literature-supported statements describing functions of genes
Measurement: association by literature curation

Genes (3):
- ATPAF2 (ATP synthase mitochondrial F1 complex assembly factor 2)
- TOM1L2 (target of myb1 like 2 membrane trafficking protein)
- SREBF1 (sterol regulatory element binding transcription factor 1)
